microcephaly and chorioretinopathy 2
Homo sapiens, Rat Genome Database disease ontology annotations

A syndrome that is characterized by delayed psychomotor development, visual impairment, and short stature and has material basis in homozygous mutation in the PLK4 gene.

Identifier: DOID:0080106
Synonyms: MCCRP2; Microcephaly and Chorioretinopathy, Autosomal Recessive, 2
Parent terms: is a autosomal recessive disease; is a Microcephaly and Chorioretinopathy
Evidence codes: IAGP association of genotype and phenotype

Genes annotated directly (1):
- PLK4 (polo like kinase 4): IAGP from ClinVar; IAGP from OMIM; IAGP from ClinVar PMID:25320347; 2 more
